GOBP_CENTRAL_NERVOUS_SYSTEM_PROJECTION_NEURON_AXONOGENESIS
Homo sapiens, MSigDB 2026.2.Hs, GO biological process

central nervous system projection neuron axonogenesis

Exact source: GO:0021952

Members (15):
NFIB EPHA4 EPHB1 SCN1B SZT2 CHRNB2 DRAXIN SPTBN4 SLIT2 C12orf57 KIFBP PAFAH1B1 MYCBP2 TSKU GLI2
